# negative regulation of sodium ion transmembrane transporter activity (GO:2000650)

Organism: Rattus norvegicus
Source: miEAA, GO Annotations indirect mature

microRNAs (1):
- rno-miR-30c-5p
